Organism: Homo sapiens
Source: DisGeNET, curated associations
Class: Disease or Syndrome

Associated genes (4):
- VSX1 (visual system homeobox 1): score 0.50; CTD; 2 papers
- MIR184 (microRNA 184): score 0.35; GENOMICS_ENGLAND; 1 papers
- FOXO1 (forkhead box O1): score 0.33; CTD; 1 papers
- FNDC3B (fibronectin type III domain containing 3B): score 0.33; CTD; 1 papers

Disease: Keratoconus
UMLS: C0022578
